KYM-1
Homo sapiens, Enrichr library DepMap CRISPR GeneDependency CellLines 2023

Set type: genes whose CRISPR knockout reduces the fitness of a cancer cell line
Resource: https://depmap.org/

Genes (574):
AARS2, AASDHPPT, ABHD15, ACD, ACKR4, ACSL3, ACTR5, AGAP2, AGO2, AKIRIN1, AKTIP, ALG10B, ALOX12B, ANKRD11, ANKRD49, ANKRD54, APEX1, APH1A, ARHGAP11A, ARID4B, ARMC10, ARMC5, ARMC6, ARTN, ASCC3,
ASH2L, ATG101, ATG14, ATG9A, ATP13A1, ATP1A3, ATP1B3, ATP23, ATP5MC1, ATP5ME, ATP5MG, ATP5MGL, ATP5MK, ATP5PO, ATRX, ATXN10, BARD1, BCAP31, BCS1L, BECN1, BET1, BIRC2, BLTP2, BNIP3, BRAT1,
BRD2, BRWD1, BTAF1, C17orf58, C18ORF21, C1D, C3orf38, C8orf33, CACNB3, CACYBP, CAMK2G, CAMLG, CARS2, CCDC74B, CCDC78, CD2BP2, CDCA3, CDIN1, CDK2AP1, CDK6, CDS2, CEND1, CENPF, CEP350, CEP55,
CEPT1, CHCHD3, CHD6, CHP1, CHRNG, CIAO2A, CIP2A, CNOT2, CNOT7, CNOT9, COG4, COG6, COIL, COMMD8, COX11, COX15, COX6B1, COX6C, CPD, CSDE1, CTBP2, CTNNB1, CTRB2, CWF19L1, CYB5R4,
CYC1, CYP27B1, DACH1, DBF4B, DCAF4, DDA1, DDB2, DDX4, DHX30, DICER1, DIDO1, DIS3L, DLK2, DMRTA2, DNAJA1, DNAJC19, DPH1, DPM2, DPY30, DRAP1, DROSHA, DUSP12, DUSP8, DVL1, DVL3,
DYNLT4, EED, EFR3A, EIF3L, EIF4H, EIF5AL1, ELAVL1, ELOF1, EMC1, EMC4, EMC8, ENPP7, EPB42, EPOP, EPOR, ERAL1, ERMAP, EXOC4, EXOC8, EXTL2, FAF2, FAM117B, FAM229A, FAM50A, FARS2,
FASN, FBLIM1, FBXO33, FEM1A, FERMT2, FGFR1, FGFR1OP2, FIS1, FITM1, FKBP1A, FNDC10, FOXL2, FOXO3B, FSCN1, GAB2, GAB4, GAGE12H, GATAD2A, GATC, GET1, GET4, GGT7, GGTLC1, GJB6, GLI1,
GLRX3, GLRX5, GNAQ, GOLGA6B, GON4L, GOT2, GPAT2, GPR137, GRSF1, GTF2H5, GTPBP2, H2AC25, H2AC7, H2AC8, H2BC26, H3-3B, H3-4, H3C1, H3C10, H3C7, H4C4, HAPLN2, HDGFL2, HEATR3, HJV,
HNRNPA1, HNRNPA2B1, HNRNPUL2, HOXB9, HOXC10, HOXC6, HSD3B1, HSF4, HYAL2, ICE2, IFITM2, IGF2BP2, INHBE, INO80C, INTS10, INTS13, INTS15, IPPK, IRF2BP2, ISYNA1, ITGAM, ITGB1, ITM2B, IWS1, JUNB,
KAT7, KCNIP3, KCNJ9, KDM1A, KDM5A, KIAA1143, KIF14, KIF18B, KPNA2, KRAS, KRTAP17-1, LAGE3, LAMC3, LAMTOR4, LASP1, LENG1, LENG8, LGALS9, LHX4, LIAS, LIG1, LLPH, LMNA, LMO4, LRP6,
LRRC37A2, LRRC3C, LRRC57, LTB4R, LTN1, LYPD3, MALSU1, MAN1A2, MANF, MAP1A, MAP3K3, MAP3K7, MAPRE1, MARCHF5, MARCHF9, MBD3, MBLAC1, MBTD1, MDM2, MDM4, MED19, MEMO1, MET, METTL17, MGAT2,
MIB1, MIDEAS, MIOS, MOK, MOV10, MPV17L2, MRPL11, MRPL17, MRPL18, MRPL19, MRPL23, MRPL24, MRPL3, MRPL40, MRPL50, MRPL9, MRPS17, MRPS18B, MRPS27, MRPS30, MRPS6, MRPS7, MSL1, MT1X, MTA2,
MTCH2, MTERF3, MUS81, MXRA7, MYBL2, MYO18A, MYSM1, MYT1L, NAA40, NABP2, NACA2, NAGLU, NASP, NCDN, NCKAP1, NDUFA1, NDUFA13, NDUFA6, NDUFA8, NDUFAF4, NDUFB11, NDUFB4, NDUFB8, NDUFS1, NDUFS2,
NDUFS3, NFAT5, NFKBIE, NFRKB, NKX2-5, NME2, NMNAT1, NR2C2AP, NSMCE2, NSUN4, NSUN5, NUDT16L1, NUP35, NUPR2, NUTM2A, NXT1, OCLN, OGA, OR1E2, OR2C3, OR2T2, OR4D1, OR4N2, OSBPL9, OTUD5,
PALB2, PARN, PARS2, PC, PCIF1, PCNP, PDCD5, PDCD6IP, PDCL2, PDS5A, PGBDF, PGLS, PHC1, PHF12, PHIP, PIGH, PIGO, PLEKHM1, PNKP, POGZ, POLE3, POLE4, POLR1G, POLR2M, POM121,
POT1, POU2F1, PPARGC1B, PPIH, PPM1D, PPP4R3A, PRCC, PRDX2, PRM2, PROCA1, PROCR, PRORP, PRR30, PRRC2A, PRRT2, PRXL2A, PSENEN, PSME3, PSRC1, PTBP1, PTDSS1, PTMS, PTPRF, PTTG1, PUM1,
PUS3, PYM1, QRICH1, QRSL1, RALBP1, RANBP1, RARS2, RASA4, RASIP1, RB1CC1, RBM23, RBM33, RBM34, RBP3, RBSN, RCN2, RCOR2, RDM1, REG1A, REXO2, RFC1, RGP1, RHBDF1, RHOA, RHOF,
RILPL1, RNASEH2C, RNF168, RNF25, RNF26, RNF31, RNF40, RPE65, RRAGA, RRAGC, RSPH9, RSRC2, RTL8B, RTTN, SACK1E, SAMD4B, SAP130, SCG5, SELENOH, SEPHS1, SFR1, SGCA, SIGLEC11, SINHCAF, SLC15A3,
SLC25A18, SLC25A37, SLC25A38, SLC30A9, SLC35B2, SLC4A5, SLMAP, SLTM, SMARCA4, SMARCC2, SMARCD1, SMG8, SNRNP48, SNRPA, SNX17, SOX9, SPTSSA, SRI, SRRM2, SRSF9, SSBP1, SSBP3, STAG2, STAMBP, STARD7,
STAT5A, STEEP1, STN1, STRIP1, SUB1, SULT2B1, SUMO1, SUZ12, TACC3, TADA1, TADA2A, TAF13, TAF1D, TCEANC2, TCERG1, TCF7L2, TEFM, TEN1, TFPT, TGFB1, TIMMDC1, TIPRL, TLCD1, TLCD3B, TLN1,
TLX3, TM2D3, TM7SF2, TMEM11, TMEM161B, TMEM230, TMEM41B, TMSB10, TMX2, TNFRSF12A, TNFRSF8, TOX4, TRAF2, TRAF7, TRIM17, TRIM43, TRIP4, TSLIG3B, TTC9C, TUBD1, TUBE1, TUBG2, TWF2, TXNDC9, TXNRD1,
UBA5, UBE2O, UBIAD1, UBR5, UCHL5, UQCC1, UQCC3, UQCR11, UQCRQ, USP24, USP4, VCPIP1, VEZT, VOPP1, VPS16, VPS29, VPS37C, VPS45, VPS53, WAC, WAPL, WARS2, WDR73, WFDC5, WRAP53,
XRCC1, XRCC2, XRCC4, YPEL1, YTHDF2, YWHAG, ZBTB12, ZC3H13, ZC3H3, ZDHHC24, ZFC3H1, ZFR, ZFX, ZIC2, ZNF143, ZNF217, ZNF273, ZNF367, ZNF469, ZNF593, ZNF91, ZNHIT1, ZRANB2, ZZZ3
